stabilization of membrane potential (GO:0030322)
Danio rerio, FishEnrichr library GO Biological Process 2018

Set type: genes annotated to a Gene Ontology biological process

Genes (22):
- kcnk17 (potassium two pore domain channel subfamily K member 17)
- kcnk7 (potassium two pore domain channel subfamily K member 7)
- kcnk10b (potassium two pore domain channel subfamily K member 10b)
- kcnk6 (potassium two pore domain channel subfamily K member 6)
- kcnk2b (potassium two pore domain channel subfamily K member 2b)
- kcnk4a (potassium two pore domain channel subfamily K member 4a)
- kcnk3a (potassium two pore domain channel subfamily K member 3a)
- kcnk1a (potassium two pore domain channel subfamily K member 1a)
- kcnk18 (potassium two pore domain channel subfamily K member 18)
- kcnk15 (potassium channel, subfamily K, member 15)
- kcnk12l (potassium channel, subfamily K, member 12 like)
- kcnk5a (potassium two pore domain channel subfamily K member 5a)
- kcnk5b (potassium two pore domain channel subfamily K member 5b)
- kcnk2a (potassium two pore domain channel subfamily K member 2a)
- si:ch211-261a10
- kcnk9 (potassium two pore domain channel subfamily K member 9)
- kcnk10a (potassium two pore domain channel subfamily K member 10a)
- kcnk13b (potassium two pore domain channel subfamily K member 13b)
- kcnk12 (potassium two pore domain channel subfamily K member 12)
- kcnk3b (potassium two pore domain channel subfamily K member 3b)
- kcnk13a (potassium two pore domain channel subfamily K member 13a)
- kcnk1b (potassium two pore domain channel subfamily K member 1b)
